Transcription factor: ZNF345 (zinc finger protein 345)
Species: Homo sapiens
Database: DoRothEA, low-confidence levels D and E
Confidence scale: A (highest, curated) to E (lowest, predicted from motifs or co-expression)

Confidence E, positive mode of regulation (311):
GARS1 AGBL3 PIGL PIGG MFSD8 KIAA1328 ETAA1 ZNF512 FAM76B ZNF337 NHLRC2 MFN1 EZH1 SFSWAP ZNF26 ANKRD36B ALOX12 ANKRA2 ZNF251 ZBTB37 ZNF84 STRAP ZMYM3 VDAC1 PROX2
ZNF674 GPATCH1 CYP2R1 PNISR SCAI CDK13 ZFP28 DIDO1 RBM5 PLEKHH2 GOLGA8A NRBP2 ZNF846 RDH5 NEMP1 MED28 MED23 DRC3 N4BP2L2 PPWD1 ERVW-1 AGK ZNF528 LMLN FBXL20
CBR4 CATSPERE NICN1 CASTOR3P SEC31B CARF ANKRD44 DHX35 ZMAT1 ZNF169 TRIM52 LUC7L3 ZFC3H1 MTBP ARMCX4 DMTF1 ZNF662 WDR33 INTS6L CAPS2 TASOR UBAP1L DDX17 ATG101 ING4
NSMCE4A MSS51 RAN SPIN3 MMS19 MTA3 KLC4 ATXN3 ZNF605 USP40 NEIL1 GTF2IRD2B GPALPP1 TCTN2 SPIN4 PNN ZNF234 UBN2 RBM45 TOMM5 RFXAP FIG4 NUP43 BAG3 ZNF519
FBXO3 ZKSCAN3 SMARCC2 ZNF707 TMEM67 TDRD6 CAPS SNHG28 RETREG3 CCDC191 LRRC37B SETDB1 SRSF11 C2orf92 IFT81 TTLL3 NFATC2IP RPAIN GSAP PPOX ANKZF1 ANAPC4 LDB1 PCMTD2 LRIG2
USP49 ALKBH6 TTC31 ZNF175 ZNF33B HAUS3 CEP126 ZBTB26 TTC14 GOLGA6L4 ZNF546 RNF32 TIA1 WDR59 TRMT10B ZDHHC6 RBM33 POLI COA5 MAU2 RSRP1 TSC1 CLEC2D CEP44 RABL2A
FSIP2 DMAP1 CREBZF TRIM66 ORMDL1 UNC5CL NHLRC3 EFHC1 UPF3A GRPEL1 RABL2B C8orf44 ZRANB2 TTC17 ARGLU1 ZNF491 RBM4B GNRH1 RWDD3 RNF146 PHF7 NEK3 NBPF12 CCDC39 PGAM1
LTO1 ZNF655 TNRC6A CYB5R5 ING5 WDR11 PJVK GLIPR1L1 VAMP1 ARHGEF28 UNKL ANAPC5 ZNF789 PPP1R3E ATP6AP1L HPS4 ZNF233 OSGEPL1 ZNF514 ZSCAN30 SENP7 NKTR LETMD1 TRPC1 ZNF594
MRE11 ZNF418 ZNF782 PCBD2 ZNF736 RBM39 NIPAL2 RNPC3 SNX15 NUDT13 ZFP14 ZNF540 ANKAR INCA1 CDAN1 BCLAF3 ATG14 ZNF517 SLC25A27 AGO4 ALG10B IFT80 ZNF599 KLF8 NUMA1
CRBN PEX1 CEP43 PDE6C ZNF182 ZNF738 WBP1 IQCN FAM111A SLC25A14 ZNF226 ZNF493 NBPF11 MBTD1 TPCN1 SRSF5 C2orf68 C21orf58 ZNF266 ZNF302 THAP6 TMEM80 GIGYF1 HGSNAT PAPLN
ARF1 DCAF8 KLHDC1 RNF170 MTMR3 BBS2 NR2C2 GTF2IRD2 ZCWPW1 RXRB GATAD1 EGFL8 SLC2A11 GOLGA8R ZNF224 ETFBKMT ZNF577 COPS7B CCDC14 METTL25 KCTD7 SLC35E3 S100PBP TTC32 CNTRL
SETDB2 ZNF141 TSNARE1 PAN3 AHSA2P PFDN2 ENDOV ZNF431 STPG3 NPHP3 ACCS CTPS2 MKS1 ALG13 PNPLA7 ANGEL2 POGZ FAM229A MTERF2 SYT15 ZNF606 SRRM1 USP48 PMS1 TRAPPC2
ZNF529 TP53INP1 CCDC180 ZC3H6 ZNF75D ZNF567 CLK4 RCOR3 MTRF1 L3MBTL1 SPEF2
